GO term: sodium:potassium:chloride symporter activity
Species: Macaca mulatta
Database: Gene Ontology annotations
Description: Enables the transfer of a solute or solutes from one side of a membrane to the other according to the reaction: Na+(out) + K+(out) + Cl-(out) = Na+(in) + K+(in) + Cl-(in).
Identifier: GO:0008511
Synonyms: sodium/potassium/chloride symporter activity
Parent terms: is a potassium:sodium symporter activity; is a sodium:chloride symporter activity; is a potassium:chloride symporter activity
Aspect: molecular function
Evidence codes: IBA biological aspect of ancestor; IEA electronic annotation

Genes annotated directly (3):
- SLC12A2 (solute carrier family 12 member 2): enables, IEA; IBA
- SLC12A1 (solute carrier family 12 member 1): enables, IEA; IBA
- SLC12A3 (solute carrier family 12 member 3): enables, IBA
